TRPS1 (transcriptional repressor GATA binding 1)
Homo sapiens, TransmiR v3, literature

Repressed microRNAs (1):
- hsa-mir-221: Intervertebral disc cells, ChIP; PMID 31569377
